GO term: response to anisomycin
Species: Mus musculus
Database: Gene Ontology annotations
Description: Any process that results in a change in state or activity of a cell or an organism (in terms of movement, secretion, enzyme production, gene expression, etc.) as a result of an anisomycin stimulus.
Identifier: GO:0072739
Parent terms: is a response to chemical
Child terms with annotated genes: cellular response to anisomycin (3)
Aspect: biological process
Evidence codes: IEA electronic annotation; ISO sequence orthology

Genes annotated directly (1):
- Kat7 (K(lysine) acetyltransferase 7): involved in, IEA; ISO

Further genes annotated to more specific terms (3):
Atf2, Jun, Mapk13
